Organism: Mus musculus
Source: Gene Ontology annotations
Aspect: biological process
Evidence codes: ISO sequence orthology; ISS sequence or structural similarity

Genes annotated directly (1):
- Ep300 (E1A binding protein p300): involved in, ISS; ISO

GO term: peptidyl-lysine propionylation
The propionylation of peptidyl-lysine.
Identifier: GO:0061921
Parent terms: is a protein acylation
